# negative regulation of post-transcriptional gene silencing by regulatory ncRNA

Organism: Rattus norvegicus
Source: Gene Ontology annotations
Aspect: biological process
Evidence codes: ISO sequence orthology

Any process that stops, prevents or reduces the frequency, rate or extent of post-transcriptional gene silencing by RNA.

Genes annotated directly (1):
- Adar (adenosine deaminase, RNA-specific): acts upstream of or within, ISO

Further genes annotated to more specific terms (22):
Bcdin3d, Dnd1, Elavl1, Elob, Elobl9, Eloc, ENSRNOG00000066836, Fmr1, Hnf1a, Il6, Lin28a, Lin28b, LOC134480734, Mecp2, Mir361, Oip5-as1, Stat3, Tent2, Tp53, Zc3h10, Zmpste24, Zswim8

Identifier: GO:1900369
Synonyms: down regulation of RNA interference; down regulation of RNAi; down-regulation of RNA interference; down-regulation of RNAi; downregulation of RNA interference; downregulation of RNAi
Parent terms: is a negative regulation of post-transcriptional gene silencing; is a negative regulation of gene silencing by regulatory ncRNA; is a regulation of post-transcriptional gene silencing by regulatory ncRNA
Regulates: negatively regulates regulatory ncRNA-mediated post-transcriptional gene silencing
Child terms with annotated genes: negative regulation of miRNA-mediated gene silencing (22)
